negative regulation of lipopolysaccharide-mediated signaling pathway
Homo sapiens, Gene Ontology annotations

Any process that stops, prevents, or reduces the frequency, rate or extent of signaling in response to detection of lipopolysaccharide.

Identifier: GO:0031665
Synonyms: down regulation of lipopolysaccharide-mediated signaling pathway; down-regulation of lipopolysaccharide-mediated signaling pathway; downregulation of lipopolysaccharide-mediated signaling pathway; negative regulation of lipopolysaccharide-mediated signalling pathway; negative regulation of LPS-mediated signaling pathway
Parent terms: is a negative regulation of response to biotic stimulus; is a negative regulation of signal transduction; is a regulation of lipopolysaccharide-mediated signaling pathway; is a negative regulation of response to external stimulus
Regulates: negatively regulates lipopolysaccharide-mediated signaling pathway
Child terms with annotated genes: tolerance induction to lipopolysaccharide (2)
Aspect: biological process
Evidence codes: IDA direct assay; IEA electronic annotation; IMP mutant phenotype; ISS sequence or structural similarity; NAS non-traceable author statement; TAS traceable author statement

Genes annotated directly (15):
- DEFB114 (defensin beta 114): involved in, IDA PMID:23482568
- PTPN6 (protein tyrosine phosphatase non-receptor type 6): involved in, ISS; IEA
- CACTIN (cactin, spliceosome C complex subunit): involved in, IMP PMID:20829348
- SIGIRR (single Ig and TIR domain containing): involved in, TAS PMID:15866876
- SIRPA (signal regulatory protein alpha): involved in, ISS
- LILRA2 (leukocyte immunoglobulin like receptor A2): involved in, IMP PMID:22479404
- LACRT (lacritin): involved in, IDA (occurs in corneal epithelium) PMID:26670139
- CARD8 (caspase recruitment domain family member 8): involved in, IDA PMID:11821383
- CARD16 (caspase recruitment domain family member 16): involved in, IDA PMID:11432859
- SMAD3 (SMAD family member 3): involved in, NAS PMID:29789615
- IL37 (interleukin 37): involved in, NAS PMID:29789615
- DEFB118 (defensin beta 118): involved in, IDA PMID:33181266
- TRIB1 (tribbles pseudokinase 1): involved in, IMP PMID:17452330
- NFKBIL1 (NFKB inhibitor like 1): involved in, IDA PMID:20829348
- LTF (lactotransferrin): involved in, IDA (occurs in fibroblast) PMID:20345905

Complexes and other annotated entities (1):
- IL37-SMAD3 transcriptional repressor complex: involved in, NAS PMID:29789615

Further genes annotated to more specific terms (2):
ACOD1 TNFAIP3
